transitional cell carcinoma
Rattus norvegicus, Alliance of Genome Resources disease annotations

A carcinoma that derives from transitional epithelial cells.

Identifier: DOID:2671
Synonyms: TCC; transitional carcinoma; transitional cell carcinomas; transitional cell tumor; urothelial carcinoma; urothelial cell carcinoma
Parent terms: is a carcinoma; is a Urologic Neoplasms
Child terms with annotated genes: bladder urothelial carcinoma (5)
Evidence codes: IDA direct assay; IEA electronic annotation; IEP expression pattern

Associated genes (92):
- Angpt1 (angiopoietin 1): marker via orthology, IEA based on ANGPT1 (Hsa)
- Angpt2 (angiopoietin 2): marker via orthology, IEA based on ANGPT2 (Hsa)
- Anxa1 (annexin A1): marker, IEP PMID:17994624
- Apc (APC regulator of WNT signaling pathway): implicated via orthology, IEA based on APC (Hsa)
- Apoa1 (apolipoprotein A1): marker, IEP PMID:19399409 | marker via orthology, IEA based on APOA1 (Hsa)
- Areg (amphiregulin): marker via orthology, IEA based on AREG (Hsa)
- Bcl2 (BCL2, apoptosis regulator): implicated via orthology, IEA based on BCL2 (Hsa)
- Bcl2l1 (Bcl2-like 1): implicated via orthology, IEA based on BCL2L1 (Hsa)
- Birc5 (baculoviral IAP repeat-containing 5): marker via orthology, IEA based on BIRC5 (Hsa)
- Brd4 (bromodomain containing 4): marker via orthology, IEA based on BRD4 (Hsa)
- Bsg (basigin): marker via orthology, IEA based on BSG (Hsa)
- Ca9 (carbonic anhydrase 9): marker via orthology, IEA based on CA9 (Hsa)
- Casp3 (caspase 3): marker via orthology, IEA based on CASP3 (Hsa)
- Cav1 (caveolin 1): marker via orthology, IEA based on CAV1 (Hsa)
- Cbx7 (chromobox 7): marker via orthology, IEA based on CBX7 (Hsa)
- Ccnd1 (cyclin D1): marker, IEP PMID:16896691 | marker via orthology, IEA based on CCND1 (Hsa)
- Ccnd2 (cyclin D2): implicated via orthology, IEA based on CCND2 (Hsa) | implicated, IDA PMID:17017434
- Cd44 (CD44 molecule): implicated via orthology, IEA based on CD44 (Hsa)
- Cd82 (Cd82 molecule): marker via orthology, IEA based on CD82 (Hsa)
- Cd9 (CD9 molecule): marker via orthology, IEA based on CD9 (Hsa)
- Cdk1 (cyclin-dependent kinase 1): marker via orthology, IEA based on CDK1 (Hsa)
- Cdk4 (cyclin-dependent kinase 4): marker via orthology, IEA based on CDK4 (Hsa)
- Cdkn1b (cyclin-dependent kinase inhibitor 1B): marker via orthology, IEA based on CDKN1B (Hsa)
- Cdkn2a (cyclin-dependent kinase inhibitor 2A): implicated via orthology, IEA based on CDKN2A (Hsa)
- Cdkn2b (cyclin-dependent kinase inhibitor 2B): marker via orthology, IEA based on CDKN2B (Hsa) | implicated via orthology, IEA based on CDKN2A (Hsa)
- Ctnna1 (catenin alpha 1): marker via orthology, IEA based on CTNNA1 (Hsa)
- Ctnnb1 (catenin beta 1): marker via orthology, IEA based on CTNNB1 (Hsa)
- Ctsb (cathepsin B): marker via orthology, IEA based on CTSB (Hsa)
- Ctsh (cathepsin H): marker via orthology, IEA based on CTSH (Hsa)
- Daxx (death-domain associated protein): marker via orthology, IEA based on DAXX (Hsa)
- Egfr (epidermal growth factor receptor): marker via orthology, IEA based on EGFR (Hsa)
- Erbb2 (erb-b2 receptor tyrosine kinase 2): marker via orthology, IEA based on ERBB2 (Hsa)
- Erbb3 (erb-b2 receptor tyrosine kinase 3): marker via orthology, IEA based on ERBB3 (Hsa)
- Erbb4 (erb-b2 receptor tyrosine kinase 4): marker via orthology, IEA based on ERBB4 (Hsa)
- Fas (Fas cell surface death receptor): marker via orthology, IEA based on FAS (Hsa)
- Faslg (Fas ligand): marker via orthology, IEA based on FASLG (Hsa)
- Fgf1 (fibroblast growth factor 1): marker via orthology, IEA based on FGF1 (Hsa)
- Fgf2 (fibroblast growth factor 2): marker via orthology, IEA based on FGF2 (Hsa)
- Fgfr2 (fibroblast growth factor receptor 2): marker via orthology, IEA based on FGFR2 (Hsa)
- Fgfr3 (fibroblast growth factor receptor 3): implicated via orthology, IEA based on FGFR3 (Hsa)
- Gstm1 (glutathione S-transferase mu 1): implicated via orthology, IEA based on GSTM1 (Hsa) | marker via orthology, IEA based on GSTM1 (Hsa)
- Gstm2 (glutathione S-transferase mu 2): marker via orthology, IEA based on GSTM1 (Hsa) | implicated via orthology, IEA based on GSTM1 (Hsa)
- Gstt1 (glutathione S-transferase theta 1): marker via orthology, IEA based on GSTT1 (Hsa)
- H19 (H19 imprinted maternally expressed transcript): marker, IEP PMID:15378645
- Hras (HRas proto-oncogene, GTPase): implicated via orthology, IEA based on HRAS (Hsa)
- Hrasl1 (HRas proto-oncogene, GTPase like 1): implicated via orthology, IEA based on HRAS (Hsa)
- Igfbp3 (insulin-like growth factor binding protein 3): implicated via orthology, IEA based on IGFBP3 (Hsa)
- Kdr (kinase insert domain receptor): marker via orthology, IEA based on KDR (Hsa)
- Kiss1 (KiSS-1 metastasis-suppressor): marker via orthology, IEA based on KISS1 (Hsa)
- Kiss1r (KISS1 receptor): marker via orthology, IEA based on KISS1R (Hsa)
- Kras (KRAS proto-oncogene, GTPase): marker via orthology, IEA based on KRAS (Hsa)
- Mmp14 (matrix metallopeptidase 14): marker via orthology, IEA based on MMP14 (Hsa)
- Mmp15 (matrix metallopeptidase 15): marker via orthology, IEA based on MMP15 (Hsa)
- Mmp2 (matrix metallopeptidase 2): marker via orthology, IEA based on MMP2 (Hsa)
- Msh2 (mutS homolog 2): implicated via orthology, IEA based on MSH2 (Hsa)
- Mthfr (methylenetetrahydrofolate reductase): implicated via orthology, IEA based on MTHFR (Hsa)
- Nat1 (N-acetyltransferase 1): implicated via orthology, IEA based on NAT2 (Hsa)
- Nat2 (N-acetyltransferase 2): implicated via orthology, IEA based on NAT2 (Hsa)
- Nat3 (N-acetyltransferase 3): implicated via orthology, IEA based on NAT2 (Hsa)
- Nras (NRAS proto-oncogene, GTPase): marker via orthology, IEA based on NRAS (Hsa)
- Ogg1 (8-oxoguanine DNA glycosylase): implicated via orthology, IEA based on OGG1 (Hsa)
- Pak1 (p21 (RAC1) activated kinase 1): marker via orthology, IEA based on PAK1 (Hsa)
- Phb1 (prohibitin 1): marker via orthology, IEA based on PHB1 (Hsa)
- Phb1l2 (prohibitin 1 like 2): marker via orthology, IEA based on PHB1 (Hsa)
- Pla2g4a (phospholipase A2 group 4A): marker, IEP PMID:16621493
- Plau (plasminogen activator, urokinase): marker via orthology, IEA based on PLAU (Hsa)
- Pou5f1 (POU class 5 homeobox 1): marker via orthology, IEA based on POU5F1 (Hsa)
- Ptges (prostaglandin E synthase): marker via orthology, IEA based on PTGES (Hsa) | marker, IEP PMID:16621493
- Ptgs2 (prostaglandin-endoperoxide synthase 2): marker via orthology, IEA based on PTGS2 (Hsa)
- Rad50 (RAD50 double strand break repair protein): implicated via orthology, IEA based on RAD50 (Hsa)
- Rassf1 (Ras association domain family member 1): implicated via orthology, IEA based on RASSF1 (Hsa)
- Rel (REL proto-oncogene, NF-kB subunit): marker via orthology, IEA based on REL (Hsa)
- Relb (RELB proto-oncogene, NF-kB subunit): marker via orthology, IEA based on RELB (Hsa)
- Sfn (stratifin): implicated via orthology, IEA based on SFN (Hsa)
- Sfnl1 (stratifin like 1): implicated via orthology, IEA based on SFN (Hsa)
- Skp2 (S-phase kinase associated protein 2): marker via orthology, IEA based on SKP2 (Hsa)
- Smad4 (SMAD family member 4): marker via orthology, IEA based on SMAD4 (Hsa)
- Sox2 (SRY-box transcription factor 2): marker via orthology, IEA based on SOX2 (Hsa)
- Spink1 (serine peptidase inhibitor, Kazal type 1): marker via orthology, IEA based on SPINK1 (Hsa)
- Spink1l (serine peptidase inhibitor, Kazal type 1-like): marker via orthology, IEA based on SPINK1 (Hsa)
- Terc (telomerase RNA component): marker via orthology, IEA based on TERC (Hsa)
- Tert (telomerase reverse transcriptase): marker via orthology, IEA based on TERT (Hsa)
- Tff1 (trefoil factor 1): marker via orthology, IEA based on TFF1 (Hsa)
- Tfrc (transferrin receptor): marker via orthology, IEA based on TFRC (Hsa)
- Timp1 (TIMP metallopeptidase inhibitor 1): marker via orthology, IEA based on TIMP1 (Hsa)
- Timp2 (TIMP metallopeptidase inhibitor 2): marker via orthology, IEA based on TIMP2 (Hsa)
- Tp53 (tumor protein p53): marker via orthology, IEA based on TP53 (Hsa)
- Tp63 (tumor protein p63): implicated via orthology, IEA based on TP63 (Hsa)
- Tp73 (tumor protein p73): marker via orthology, IEA based on TP73 (Hsa)
- Tymp (thymidine phosphorylase): implicated via orthology, IEA based on TYMP (Hsa)
- Xpo5 (exportin 5): marker via orthology, IEA based on XPO5 (Hsa)
- Xrcc1 (X-ray repair cross complementing 1): implicated via orthology, IEA based on XRCC1 (Hsa)

Further genes annotated to more specific terms (4):
Actl7a, Ca2, Kdm6a, Sf3b1
